Organism: Homo sapiens
Source: DSigDB
Evidence: ChEMBL activity

Targets (7):
- BAZ2B (bromodomain adjacent to zinc finger domain 2B): Potency 56234.1 nM
- APBA1 (amyloid beta precursor protein binding family A member 1): IC50 14000.0 nM; IC50 9580.0 nM
- POLB (DNA polymerase beta): Potency 31622.8 nM
- HSD17B10 (hydroxysteroid 17-beta dehydrogenase 10): Potency 7943.3 nM; Potency 12589.3 nM
- ALOX15 (arachidonate 15-lipoxygenase): Potency 2511.9 nM
- KDM4A (lysine demethylase 4A): Potency 22387.2 nM
- CACNA1B (calcium voltage-gated channel subunit alpha1 B): IC50 14000.0 nM; IC50 9580.0 nM

Compound: GNF-Pf-3464
